GO term: antibiotic biosynthetic process
Species: Aspergillus nidulans FGSC A4
Database: Gene Ontology annotations
Description: The chemical reactions and pathways resulting in the formation of an antibiotic, a substance produced by or derived from certain fungi, bacteria, and other organisms, that can destroy or inhibit the growth of other microorganisms.
Identifier: GO:0017000
Synonyms: antibiotic anabolism; antibiotic biosynthesis; antibiotic formation; antibiotic synthesis
Parent terms: is a biosynthetic process; is a antibiotic metabolic process
Child terms with annotated genes: beta-lactam antibiotic biosynthetic process (15)
Aspect: biological process
Evidence codes: IEA electronic annotation

Genes annotated directly (1):
- ANIA_06403 (sedoheptulose 7-phosphate cyclase): involved in, IEA

Further genes annotated to more specific terms (15):
- fadA
- pkcA (protein kinase C pkcA)
- acvA
- palF
- palC
- mpkB (mitogen-activated serine/threonine-protein kinase mpkB)
- fphA (protein fphA)
- palB
- ipnA
- palA
- ANIA_06775 (protein aatB)
- ANIA_10215 (uncharacterized protein)
- ANIA_03034 (protein suAprgA1)
- ANIA_01202 (protein ndxA)
- penDE
